# regulation of protein modification process

Organism: Homo sapiens
Source: Harmonizome dataset GO Biological Process Annotations 2015
Set type: biological process

Any process that modulates the frequency, rate or extent of the covalent alteration of one or more amino acid residues within a protein. (Gene Ontology, GO_0031399)

Genes (1286):
ABI1, ABL1, ACADVL, ACE, ACER2, ACSL1, ACVR1, ACVR1B, ACVR2A, ACVR2B, ACVRL1, ADAM17, ADAM8, ADAM9, ADAR, ADARB1, ADCY1, ADCY2, ADCY3, ADCY4, ADCY5, ADCY6, ADCY7, ADCY8, ADCY9,
ADCYAP1, ADD1, ADIPOQ, ADORA1, ADORA2B, ADRA2A, ADRA2B, ADRA2C, ADRB2, AFAP1L2, AGT, AHRR, AIDA, AIF1, AIMP2, AJUBA, AKAP13, AKAP9, AKT1, AKT1S1, AKT2, AKTIP, ALK, ALS2, ANAPC1,
ANAPC10, ANAPC11, ANAPC2, ANAPC4, ANAPC5, ANAPC7, ANG, ANGPT1, ANGPT4, ANKLE2, ANKRD54, ANXA2, APC, APLP2, APOA1, APOE, APP, ARAF, ARFGAP1, ARFGEF1, ARHGEF2, ARID5A, ARL2BP, ARNT, ARR3,
ARRB1, ARRB2, ARRDC3, ARRDC4, ASNS, ASXL2, ATF3, ATF4, ATF6, ATG10, ATG14, ATG5, ATG7, ATP2B4, ATP6V0D1, AVP, AVPI1, AVPR2, AXIN1, AXIN2, BAG4, BAG5, BAK1, BAX, BCAR3,
BCCIP, BCL10, BCL2, BCL6, BCOR, BDKRB1, BDKRB2, BDNF, BIRC2, BIRC3, BIRC7, BLM, BMP10, BMP15, BMP2, BMP3, BMP4, BMP5, BMP6, BMP7, BMP8A, BMP8B, BMPER, BMPR1A, BMPR2,
BRAF, BRCA1, BRD4, BRD7, BRMS1, BTRC, BUB1B, BUB3, C1QTNF2, C3, C5, C5AR1, CAB39, CACTIN, CACUL1, CALCA, CALR, CAMK1, CAMK2D, CAMK2N1, CAMK2N2, CAMKK2, CAMP, CAPN3, CAPRIN2,
CARD10, CARD14, CARTPT, CASP3, CAV1, CAV3, CBLC, CCDC22, CCDC88A, CCDC88C, CCK, CCL19, CCL2, CCL21, CCL5, CCN1, CCN2, CCNA1, CCNA2, CCNB1, CCNB2, CCNB3, CCNC, CCND1, CCND2,
CCND3, CCNE1, CCNE2, CCNG1, CCNH, CCNK, CCNL1, CCNL2, CCNQ, CCNT1, CCNT2, CCNY, CCNYL1, CCR7, CD109, CD24, CD300A, CD36, CD3E, CD4, CD40, CD44, CD74, CD80, CD81,
CDC14B, CDC16, CDC20, CDC23, CDC25A, CDC25B, CDC25C, CDC26, CDC27, CDC37, CDC42, CDC6, CDCA2, CDK1, CDK12, CDK2, CDK2AP1, CDK4, CDK5, CDK5R1, CDK5R2, CDK5RAP1, CDK5RAP3, CDK7, CDK9,
CDKN1A, CDKN1B, CDKN1C, CDKN2A, CDKN2B, CDKN2C, CDKN2D, CDKN3, CDON, CEBPA, CEMIP, CENPE, CEP43, CHEK1, CHI3L1, CHORDC1, CHP1, CHRNA3, CIB1, CISH, CKS1B, CKS2, CLCF1, CLIP3, CLSPN,
CLU, CNEP1R1, CNKSR3, CNPPD1, CNTF, COMMD1, COPS8, CREBL2, CRH, CRIPAK, CRIPTO, CRK, CRKL, CRLF1, CRTAP, CRY1, CSF1, CSF1R, CSF2, CSF3, CSK, CSNK1D, CSNK2B, CSPG4, CTBP1,
CTCF, CTCFL, CTDSP1, CTDSP2, CTDSPL, CTF1, CTNNB1, CTR9, CUL1, CUL7, CXCL10, CXCL8, CXCR4, CXXC1, DAB1, DAB2, DAB2IP, DAXX, DBF4B, DBNDD2, DBNL, DCTN1, DDIT3, DDIT4, DDR2,
DDRGK1, DDX11, DEPTOR, DIRAS1, DIRAS2, DIRAS3, DISC1, DKK1, DLC1, DLG1, DMD, DMRTC2, DMTN, DNAJA1, DNAJB11, DNAJB9, DNAJC10, DNAJC3, DNMT1, DNMT3B, DOCK7, DOK7, DPPA2, DRD2, DRD4,
DUS2, DUSP1, DUSP10, DUSP14, DUSP16, DUSP18, DUSP19, DUSP2, DUSP21, DUSP22, DUSP26, DUSP3, DUSP4, DUSP5, DUSP6, DUSP7, DUSP8, DUSP9, DVL1, DVL2, DVL3, DYNAP, DYRK1A, ECT2, EDEM1,
EDN1, EDN3, EDNRA, EDNRB, EED, EFNA1, EFNA5, EGF, EGFR, EGR1, EHD4, EID1, EIF2AK1, EIF2AK2, EIF2AK3, EIF2S1, ELANE, ELP1, ELP3, ELP4, EMP2, ENG, ENPP1, EP300, EPGN,
EPHA1, EPHA4, EPHA7, EPO, ERBB2, ERBB3, ERBB4, ERCC6, EREG, ERN1, ERP29, ERRFI1, EXTL3, EZH2, F2, F2R, FABP4, FAF1, FANCI, FBH1, FBXO2, FBXO22, FBXO5, FBXO7, FBXW7,
FCER1A, FECH, FEM1A, FEM1B, FER, FGF1, FGF10, FGF13, FGF16, FGF18, FGF19, FGF2, FGF4, FGF7, FGFR1, FGFR3, FGR, FIZ1, FKBP14, FKBP1A, FKTN, FLCN, FLT1, FLT3, FLT3LG,
FLT4, FNDC1, FNIP1, FNIP2, FNTA, FOXP3, FPR1, FRS2, FZD1, FZD10, FZD4, FZD5, FZD8, FZR1, G6PD, GAB1, GADD45A, GADD45B, GADD45G, GAS6, GATA1, GATA2, GATA3, GBA1, GCG,
GCLC, GDF1, GDF10, GDF11, GDF15, GDF2, GDF3, GDF5, GDF6, GDF7, GDF9, GFI1B, GFPT1, GFRA2, GH1, GHR, GHRL, GLMN, GMFB, GMFG, GNAI2, GNAQ, GNG3, GOSR2, GPD1L,
GPER1, GPRC5B, GPS1, GPS2, GREM1, GRM1, GRM4, GRM5, GSK3A, GSK3B, GSTP1, GTF2H1, GTPBP4, H1-5, HACD3, HAX1, HDAC2, HDAC3, HDAC4, HDAC5, HDGF, HERC5, HERPUD1, HES1, HES5,
HEXIM1, HEXIM2, HFE, HGF, HGS, HHATL, HHEX, HIPK2, HIPK3, HMG20B, HMGCR, HPX, HRAS, HRC, HRG, HSP90AB1, HSP90B1, HSPA2, HSPA5, HSPB1, HSPBP1, HTR2A, HTR2B, HUS1, HYAL2,
HYOU1, IBTK, ICAM1, IFNA10, IFNA14, IFNA16, IFNA17, IFNA2, IFNA21, IFNA4, IFNA5, IFNA6, IFNA7, IFNA8, IFNB1, IFNE, IFNG, IFNK, IFNL1, IFNW1, IFT54, IGBP1, IGF1, IGF1R, IGF2,
IGFBP1, IGFBP3, IKBKG, IL11, IL12A, IL12B, IL13, IL15, IL18, IL1B, IL1RN, IL2, IL20, IL21, IL22RA2, IL23A, IL23R, IL24, IL3, IL31RA, IL34, IL4, IL5, IL6, IL6R,
IL6ST, ILK, IMPACT, INCA1, INHA, INHBA, INHBB, INHBC, INHBE, INPP5J, INPP5K, INS, INSM1, INSR, IQGAP1, IQGAP3, IRAK1, IRAK2, IRAK3, ISG15, ISL1, ITCH, ITGA1, ITGA5, ITGB1,
ITGB1BP1, ITGB2, ITGB3, ITLN1, IWS1, JAK2, JARID2, JDP2, JTB, JUN, KAT2B, KAT5, KDELR3, KDM1A, KDM3A, KDM5A, KDR, KIDINS220, KIF14, KIRREL1, KIRREL2, KISS1R, KIT, KITLG, KLF15,
KLHDC3, KMT2A, KMT2B, KNDC1, KRAS, LACRT, LAMTOR2, LAT, LATS1, LATS2, LAX1, LCK, LCP2, LDLRAD4, LEFTY1, LEFTY2, LEP, LIF, LIMK1, LMNA, LPAR1, LPAR2, LPAR3, LPIN1, LRP4,
LRP5, LRP6, LRP8, LRRK1, LRRK2, LRRN3, LTF, LYN, MACROH2A1, MAD2L1, MAD2L2, MADD, MAGEC2, MAGED1, MAGI3, MALT1, MAP2K1, MAP2K2, MAP2K3, MAP2K4, MAP2K5, MAP2K6, MAP2K7, MAP3K1, MAP3K10,
MAP3K11, MAP3K12, MAP3K13, MAP3K14, MAP3K15, MAP3K19, MAP3K2, MAP3K20, MAP3K21, MAP3K3, MAP3K4, MAP3K5, MAP3K6, MAP3K7, MAP3K8, MAP3K9, MAP4K1, MAP4K2, MAP4K5, MAPK1, MAPK10, MAPK11, MAPK14, MAPK15, MAPK3,
MAPK8, MAPK8IP1, MAPK8IP3, MAPK9, MAPKAPK2, MAPKAPK3, MAPKAPK5, MAPRE3, MARK2, MAS1, MAVS, MBIP, MBTPS1, MBTPS2, MDFI, MDFIC, MECP2, MEF2C, MEN1, MET, MICAL1, MIF, MLLT1, MLST8, MLXIPL,
MMD, MMD2, MMP9, MNAT1, MOB2, MOS, MRE11, MST1R, MSTN, MT3, MTA1, MTF2, MTHFR, MTOR, MUC1, MUC20, MUL1, MUSK, MVP, MYADM, MYB, MYDGF, MYOCD, N4BP1, NAP1L2,
NBN, NCK1, NCK2, NCKAP1L, NCOR1, NDFIP1, NDFIP2, NDUFS4, NEK1, NEK10, NEURL1, NF1, NF2, NFE2, NGF, NHERF1, NHLRC1, NIBAN1, NIPBL, NKX3-1, NLRC3, NLRP12, NOC2L, NOD1, NOD2,
NODAL, NOG, NOS1, NOS1AP, NOX4, NPFFR2, NPM1, NPTN, NR2F2, NRAS, NRG1, NRG3, NRK, NRP1, NSMCE3, NSMF, NTF3, NTRK1, NTRK2, NTRK3, NUP62, NUPR1, NXN, OGA, OGT,
OPRD1, OSM, OTUB1, P2RX7, P2RY1, P3H1, PAF1, PAK1, PAK2, PAK3, PAQR3, PARD3, PARK7, PARP10, PARP16, PAX5, PAX6, PAX7, PAXBP1, PAXIP1, PBK, PBLD, PDCD10, PDCD4, PDCL3,
PDE4D, PDE5A, PDE6G, PDE6H, PDGFA, PDGFB, PDGFC, PDGFD, PDGFRB, PDIA5, PDIA6, PDPK1, PELI1, PELI2, PELI3, PER2, PFN2, PHF1, PHF19, PHIP, PIAS1, PIAS3, PIAS4, PID1, PIK3CA,
PIK3CB, PIK3CG, PIK3R5, PIK3R6, PILRB, PIN1, PINK1, PKD1, PKD2, PKIA, PKIB, PKIG, PKMYT1, PKN1, PLA2G1B, PLA2G6, PLAUR, PLCE1, PLCG1, PLCL1, PLCL2, PLK1, PLPP3, PLXNB2, PMEPA1,
PML, PPARGC1A, PPEF2, PPIB, PPIL4, PPM1E, PPM1F, PPP1R15A, PPP1R16B, PPP1R1A, PPP1R1B, PPP1R1C, PPP1R7, PPP1R9B, PPP2CA, PPP2R1A, PPP2R3C, PPP2R5A, PPP2R5B, PREB, PRICKLE1, PRKAA1, PRKAB1, PRKAB2, PRKACA,
PRKACB, PRKACG, PRKAG1, PRKAG2, PRKAR1A, PRKAR1B, PRKAR2A, PRKAR2B, PRKCA, PRKCD, PRKCE, PRKCG, PRKCZ, PRKD1, PRKD2, PRKDC, PRKN, PRKRIP1, PRLR, PRMT3, PRNP, PROK1, PROK2, PROM2, PROX1,
PRR5, PRR5L, PSEN1, PSEN2, PSMA1, PSMA2, PSMA3, PSMA4, PSMA5, PSMA6, PSMA7, PSMA8, PSMB1, PSMB10, PSMB11, PSMB2, PSMB3, PSMB4, PSMB5, PSMB6, PSMB7, PSMB8, PSMB9, PSMC1, PSMC2,
PSMC3, PSMC4, PSMC5, PSMC6, PSMD1, PSMD10, PSMD11, PSMD12, PSMD13, PSMD14, PSMD2, PSMD3, PSMD4, PSMD5, PSMD6, PSMD7, PSMD8, PSMD9, PSME1, PSME2, PSME3, PSME4, PSMF1, PSRC1, PTEN,
PTK2, PTK2B, PTK6, PTPA, PTPN1, PTPN11, PTPN2, PTPN6, PTPRC, PTPRJ, PXN, PYCARD, PYDC1, PYGO2, RABGEF1, RAC1, RACK1, RAD50, RAF1, RALB, RAMP1, RAP1A, RAP2A, RAP2B, RAP2C,
RAPGEF1, RAPGEF2, RAPGEF3, RAPGEF4, RARRES2, RASD2, RASGRP1, RASSF5, RB1, RB1CC1, RBPMS, RCHY1, RELN, RGCC, RGS14, RGS2, RGS3, RGS4, RICTOR, RIPK1, RIPK2, RIPK3, RNF111, RNF139, RNF180,
RNF20, RNF40, ROPN1L, RPS27A, RPS6KA4, RPS6KA5, RPTOR, RSPO1, RTF1, RUVBL2, RWDD3, S100A12, S1PR2, SAA1, SAMSN1, SART3, SASH1, SBK2, SDC4, SEC31A, SEMA4D, SEMA7A, SENP2, SEPTIN4, SERP1,
SERPINB3, SERTAD1, SESN2, SET, SFN, SFRP1, SFRP2, SFRP5, SH3BP5, SHC1, SHC2, SIAH2, SIN3A, SIRT1, SIRT2, SKI, SKIC8, SKP1, SLC11A1, SLC27A1, SLC51B, SLIT2, SMAD3, SMAD4, SMAD6,
SMAD7, SMG8, SMPD1, SMURF1, SMYD3, SNAI2, SNCA, SNF8, SNTA1, SNW1, SNX25, SNX6, SNX9, SOCS1, SOCS2, SOCS3, SOCS4, SOCS5, SOCS6, SOCS7, SOD1, SORL1, SOX4, SOX9, SPAG9,
SPDYA, SPHK1, SPI1, SPINK1, SPOPL, SPRED1, SPRED2, SPRED3, SPRTN, SPRY1, SPRY2, SPRY4, SPTBN4, SQSTM1, SRC, SRCIN1, SREBF1, SRPRA, SRPRB, SSR1, STIL, STK11, STK3, STK38, STK4,
STRA13, STRADA, STRADB, STRAP, STUB1, SUFU, SUMO3, SUPT6H, SVBP, SVIP, SYK, SYMPK, SYVN1, TAB1, TAB2, TAB3, TADA3, TAF7, TAOK1, TAOK2, TAOK3, TARBP2, TARDBP, TATDN2, TBC1D7,
TBK1, TBX1, TEK, TENM1, TERF2IP, TESC, TFAP4, TGFA, TGFB1, TGFB2, TGFB3, TGFBR1, TGFBR2, THBS1, THBS4, THPO, THY1, TICAM1, TINF2, TLN1, TLR3, TLR4, TLR6, TLR9, TMEM102,
TMEM59, TNF, TNFAIP3, TNFRSF10A, TNFRSF10B, TNFRSF11A, TNFRSF14, TNFRSF1A, TNFRSF4, TNFSF11, TNFSF15, TNIK, TNK2, TNXB, TOLLIP, TOM1L1, TOPORS, TP53, TP73, TPD52L1, TPP1, TPX2, TRAF2, TRAF4, TRAF6,
TRAF7, TREM2, TRIB1, TRIB2, TRIB3, TRIM21, TRIM27, TRIM39, TRIM67, TRIP12, TRPS1, TRPT1, TSC1, TSC2, TSG101, TSPYL2, TSPYL5, TTK, TTN, TWF1, TWIST1, TXN, UBA52, UBASH3B, UBB,
UBC, UBE2B, UBE2C, UBE2D1, UBE2E1, UBE2L3, UBE2N, UBE2S, UBE3A, UBQLN1, UBR5, UBXN1, UBXN2A, UCHL1, UCN, UFL1, UNC119, USP17L2, USP4, USP44, VANGL2, VAPB, VCP, VEGFA, VEGFC,
VLDLR, VPS28, VTN, WBP2, WDR48, WEE2, WFS1, WIPI1, WNK1, WNK3, WNT1, WNT11, WNT3A, WNT5A, WNT7B, WNT9B, WWTR1, XBP1, XDH, XIAP, YIF1A, YWHAB, YWHAE, YWHAG, ZBED3,
ZBTB17, ZEB2, ZER1, ZFP91, ZFYVE28, ZGPAT, ZNF335, ZNF675, ZNHIT1, ZP3, ZP4

Link: http://amigo.geneontology.org/amigo/term/GO:0031399
